Organism: Homo sapiens
Source: miEAA, NPInter mature

microRNAs (87):
hsa-miR-1178-3p, hsa-miR-1197, hsa-miR-1202, hsa-miR-1205, hsa-miR-1226-3p, hsa-miR-1238-3p, hsa-miR-124-3p, hsa-miR-1256, hsa-miR-125b-5p, hsa-miR-1271-5p, hsa-miR-1279, hsa-miR-128-3p, hsa-miR-1284, hsa-miR-1286, hsa-miR-130b-3p, hsa-miR-1324, hsa-miR-137-3p, hsa-miR-142-3p, hsa-miR-152-3p, hsa-miR-153-3p, hsa-miR-15a-3p, hsa-miR-15b-3p, hsa-miR-16-1-3p, hsa-miR-182-3p, hsa-miR-18a-3p,
hsa-miR-1915-3p, hsa-miR-195-3p, hsa-miR-1972, hsa-miR-199a-3p, hsa-miR-199b-3p, hsa-miR-205-3p, hsa-miR-214-3p, hsa-miR-216a-3p, hsa-miR-24-2-5p, hsa-miR-25-3p, hsa-miR-26b-3p, hsa-miR-29a-3p, hsa-miR-29b-2-5p, hsa-miR-29c-3p, hsa-miR-3074-3p, hsa-miR-3146, hsa-miR-3155a, hsa-miR-3157-5p, hsa-miR-3161, hsa-miR-3194-5p, hsa-miR-32-3p, hsa-miR-320b, hsa-miR-338-3p, hsa-miR-33a-3p, hsa-miR-33b-3p,
hsa-miR-340-3p, hsa-miR-342-3p, hsa-miR-34a-3p, hsa-miR-34c-3p, hsa-miR-363-3p, hsa-miR-367-3p, hsa-miR-3681-3p, hsa-miR-371a-3p, hsa-miR-373-3p, hsa-miR-376a-3p, hsa-miR-376a-5p, hsa-miR-376b-3p, hsa-miR-376c-3p, hsa-miR-424-3p, hsa-miR-4302, hsa-miR-449a, hsa-miR-449b-3p, hsa-miR-484, hsa-miR-485-3p, hsa-miR-497-3p, hsa-miR-506-3p, hsa-miR-516a-3p, hsa-miR-545-3p, hsa-miR-548b-3p, hsa-miR-5590-3p,
hsa-miR-610, hsa-miR-616-3p, hsa-miR-628-3p, hsa-miR-641, hsa-miR-664a-3p, hsa-miR-6835-3p, hsa-miR-7-2-3p, hsa-miR-711, hsa-miR-892a, hsa-miR-92a-1-5p, hsa-miR-92b-3p, hsa-miR-96-3p

microRNA set: VCL
